RORC (RAR related orphan receptor C)
Homo sapiens, ChEA3 tissue library, circulatory

Content: genes co-expressed with the factor in samples of this tissue

Co-expressed genes (300):
MYH7B, HHATL, RBM20, TXLNB, B4GALNT3, ASB10, RPL3L, CAV3, DIPK1C, LMOD2, TATDN2P3, ITGA9, TNNI3, TPST2P1, MYOM2, MAN1A2P1, TUBB4BP5, LRRC14B, PACRG, MYOM1, DUSP26, HMGCS2, RPL7P3, LARP4P, PAIP2B,
SLC26A9, CFAP61, LRRC2, LRRN1, CKM, CPT1B, RETREG1, RBM24, PRSS45P, HRC, RP11-693N9.1, TNNC1, AC009313.2, PDZD2, RP11-203L2.3, RP11-96A1.4, C10orf62, SPHKAP, KBTBD13, FBXO40, CH17-472G23.4, GULOP, SORBS1, KLHL38, ART3,
TACC2, MTUS2, PIP5K1B, RP11-83M16.4, ASB11, DHRS7C, SMIM5, RP1-206D15.5, RP11-666A20.3, CKMT2, RD3L, PRODH, TPO, SLC2A3P2, AASS, ADCY5, DSCAML1, TBX20, RPL5P14, GPR17, COX6A2, RP11-748L13.2, CRYM, C14orf180, VXN,
PNPLA7, MYOZ2, OR6U2P, CACNB2, TNNI3K, SLC25A4, HMGN1P16, TMOD1, C10orf71, KLF15, RP11-618N24.1, SLC2A4, QRFPR, TSPOAP1, WNK2, RP11-507J18.1, KCNH2, AF121897.4, HFM1, PRSS42P, ADHFE1, AKAP19, RP11-141C7.2, TCAP, MYH14,
CCDC141, RP11-597M17.2, PRSS50, RP11-588F10.1, TESC, ABRA, OBSCN, LARGE1, LARP7P4, RP11-30P21.2, SLC19A2, FN3K, RP11-56H7.2, DPF3, GPAT3, RPL21P47, ACE2, TNNT2, TRIM63, RP11-1082L8.1, LDHD, CTNNA3, SLC8A1, FABP3, ARHGAP10,
RP11-648L3.1, NDRG2, USP2, ADPRHL1, LCN10, CDIN1, RP11-93H12.3, PKP2, MYH7, PRSS44P, SLC4A3, PLIN5, CYP2J2, KLHL24, PER1, CBX7, LRRC39, MYL3, MROH5, HAND1, CTD-2183H9.7, PIK3R1, MYL2, UBE2V1P7, YBX2,
PPP1R9A, RP11-174O3.3, KIF1A, PPARGC1A, AKAP13, RNF207, PTP4A3, PGAM2, MLIP, MYBPC3, HSPB3, CFL1P3, ROPN1B, PPARGC1B, GKAP1, CTB-50L17.14, RP11-19P22.10, NR4A1, MEF2A, HIF3A, SPTB, PFKFB2, PRKAA2, MARK3, SORBS2,
PARM1, TRIM54, RP11-1081M5.3, TRPM7, CSNK1A1P1, SCN5A, CASZ1, DPY19L2, CTNND2, GALNT17, SMYD2, EPHX2, SMPX, FAM151A, SLC5A1, USP13, PLCXD3, STOX2, NANOGP4, RP11-50O21.1, RP4-597J3.1, DMD, RP11-812D23.1, MYZAP, PRELID1P2,
CYP4A27P, ALDH6A1, PRDM16, RP11-315D13.1, RP11-478B11.2, ATP1A3, EGF, IP6K3, GFRA1, OR6C64P, KLHL40, ACOT11, MTND1P21, RP11-541H12.1, ECM1P2, SLC27A6, FXYD2, RP1-302D9.5, NMRK2, SRL, MICAL3, KCNQ1, TATDN2P1, NR4A3, IRX4,
ACTN2, ZBTB16, ATP8A2P2, KLHL31, PDE7A, FXYD1, CBLB, SLC7A8, SLC25A27, WI2-1896O14.1, CRY2, PRELP, RMND5A, CPEB4, PLCB4, PDE3A, CERS6, RYR2, ZC3H6, RNF103, CDK18, LGI4, SDAD1P4, DUXAP5, RBFOX1,
RP11-14I2.2, LPL, RP11-415I12.2, RP11-65E10.1, UBE2L2, HEATR4, MPPED2, MCF2L, ZNF106, LRRC77P, UBAP1L, TMEM164, RGL3, L3MBTL4, UNC45B, GNG7, LRRC37A15P, ADCY1, NMNAT3, POPDC2, CECR2, IRX6, ASB15, FILIP1, BMPR1AP1,
IRS2, PLN, DES, TPPP2, ADSS1, F8, GABRB1, UBR3, LDB3, GRID1, NDRG4, DPY19L2P1, MB, GRIK3, ACSS1, GPR52, IGSF9B, RPL7P49, SGIP1, FNIP2, ARHGAP26, TNNT3, RP11-106M3.2, ASB18, ERBB4
